Organism: Homo sapiens
Source: Enrichr library lncHUB lncRNA Co-Expression
Set type: genes whose expression correlates most with the named gene across public RNA-seq samples
Resource: https://amp.pharm.mssm.edu/lnchub/

Genes (100):
IL17D, PCDHGA2, NDRG2, SLC25A53, CERS1, DNAJC18, ATP1A2, DSCAM, AMER2, PSD2, CTNNA2, GRIK4, OGFRL1, PCDHGB4, PCDHGB3, QKI, VXN, ADCY2, PPP2R2B, MTSS2, MLC1, LIX1, PCDHGA6, PCDHGA1, BCAN,
CMTM5, RFX4, APC2, PCDHGA3, NTRK2, PCDHGA10, NCAM1, PCDHGB6, GPR37L1, GPM6A, SCD5, PCDHGA5, NIM1K, PLEKHB1, KLHL32, PCDHGB7, THRA, FMN2, HEPN1, CRB1, DTNA, SMOC1, GFAP, RAP2A, GPM6B,
RAB41, FAM181B, C10orf105, PCDHGA4, PCDHGC5, LSAMP, SLAIN1, CDH20, RND2, SYT11, LLGL1, KCNA6, PCDHGB1, ASTN1, TSC22D4, DYNLT5, PCDHGA8, GPR75, DENND5A, PHACTR3, NRCAM, SCRG1, PCDHGA12, DCLK2, PHYHIPL,
ZCCHC18, DNER, TNR, PEA15, SLC1A3, PCDHGC4, RFTN2, CLASP2, ADCYAP1R1, GABRG1, HEPACAM, GDF1, JAM2, PCDHGB5, PCDHGA9, PCDHGA7, PAQR6, KCNJ10, FXYD6, CTNND2, PCDHGB2, B3GAT2, GALNT13, PCDHGA11, FEZ1

Gene list: LINC01074
